Organism: Canis lupus familiaris
Source: Gene Ontology annotations
Aspect: biological process
Evidence codes: IEA electronic annotation

Genes annotated directly (1):
- SLC17A9 (solute carrier family 17 member 9): involved in, IEA

Further genes annotated to more specific terms (27):
- SLC29A3 (solute carrier family 29 member 3)
- LOC490131 (calcium-binding mitochondrial carrier protein SCaMC-1-like)
- SLC29A1 (solute carrier family 29 member 1)
- SLC25A6 (solute carrier family 25 member 6)
- SLC29A2 (solute carrier family 29 member 2)
- SLC25A47 (solute carrier family 25 member 47)
- SLC35B3 (solute carrier family 35 member B3)
- SLC25A53 (solute carrier family 25 member 53)
- A0A8I3Q5C3
- LRRC8A (leucine rich repeat containing 8 VRAC subunit A)
- LRRC8E (leucine rich repeat containing 8 VRAC subunit E)
- SHOC2 (SHOC2 leucine rich repeat scaffold protein)
- A0A8I3MH80
- SLC25A17 (solute carrier family 25 member 17)
- A0A8I3MH62
- SLC25A23 (solute carrier family 25 member 23)
- SLC25A26 (solute carrier family 25 member 26)
- SLC28A3 (solute carrier family 28 member 3)
- SLC33A1 (solute carrier family 33 member 1)
- SLC25A42 (solute carrier family 25 member 42)
- SLC46A2 (solute carrier family 46 member 2)
- SLC25A5 (solute carrier family 25 member 5)
- SLC25A4 (solute carrier family 25 member 4)
- SLC35B2 (solute carrier family 35 member B2)
- SLC25A41 (solute carrier family 25 member 41)
- SLC25A31 (solute carrier family 25 member 31)
- SLC25A51 (solute carrier family 25 member 51)

GO term: purine-containing compound transmembrane transport
The process in which a purine-containing compound is transported across a membrane. A purine-containing compound is any compound that contains purine or a formal derivative thereof.
Identifier: GO:0072530
Synonyms: purine-containing compound membrane transport
Parent terms: is a transmembrane transport; is a nitrogen compound transport
Child terms with annotated genes: purine nucleoside transmembrane transport (4); acetyl-CoA transmembrane transport (1); coenzyme A transmembrane transport (2); NAD transmembrane transport (4); mitochondrial ADP transmembrane transport (6); purine nucleotide import into lysosome (1); 5'-adenylyl sulfate transmembrane transport (1); 3'-phospho-5'-adenylyl sulfate transmembrane transport (2); guanine nucleotide transmembrane transport (5); purine nucleobase transmembrane transport (6); mitochondrial ATP transmembrane transport (8)
